# negative regulation of inflammatory response

Organism: Sus scrofa
Source: Gene Ontology annotations
Aspect: biological process
Evidence codes: IBA biological aspect of ancestor; IEA electronic annotation; ISS sequence or structural similarity

Any process that stops, prevents, or reduces the frequency, rate or extent of the inflammatory response.

Genes annotated directly (4):
- PROC (protein C, inactivator of coagulation factors Va and VIIIa): involved in, IEA; ISS
- TYRO3 (TYRO3 protein tyrosine kinase): involved in, ISS; IEA
- GHRL (ghrelin and obestatin prepropeptide): involved in, IEA; ISS
- GHSR (growth hormone secretagogue receptor): involved in, IEA; ISS

Genes annotated directly: involved in, IEA (39):
- MACIR (macrophage immunometabolism regulator)
- GPER1 (G protein-coupled estrogen receptor 1)
- NFKB1 (nuclear factor kappa B subunit 1)
- FAM76B (family with sequence similarity 76 member B)
- PRMT2 (protein arginine methyltransferase 2)
- ENPP3 (ectonucleotide pyrophosphatase/phosphodiesterase 3)
- PTPN6 (protein tyrosine phosphatase non-receptor type 6)
- MFHAS1 (multifunctional ROCO family signaling regulator 1)
- APOE (apolipoprotein E)
- NR1D2 (nuclear receptor subfamily 1 group D member 2)
- SOD1 (superoxide dismutase 1)
- IL13 (interleukin 13)
- GPS2 (G protein pathway suppressor 2)
- ISL1 (ISL LIM homeobox 1)
- FXR1 (FMR1 autosomal homolog 1)
- SMPDL3B (sphingomyelin phosphodiesterase acid like 3B)
- ALOX5 (arachidonate 5-lipoxygenase)
- GATA3 (GATA binding protein 3)
- NR1H3 (nuclear receptor subfamily 1 group H member 3)
- RB1 (RB transcriptional corepressor 1)
- PPARA (peroxisome proliferator activated receptor alpha)
- GBA1 (glucosylceramidase beta 1)
- ELF4 (E74 like ETS transcription factor 4)
- TRIM65 (tripartite motif containing 65)
- NR1D1 (nuclear receptor subfamily 1 group D member 1)
- NFATC1 (nuclear factor of activated T cells 1)
- ARNT (aryl hydrocarbon receptor nuclear translocator)
- LPCAT3 (lysophosphatidylcholine acyltransferase 3)
- IL10RA (interleukin 10 receptor subunit alpha)
- VPS35 (VPS35 retromer complex component)
- SHARPIN (SHANK associated RH domain interactor)
- IL22RA1 (interleukin 22 receptor subunit alpha 1)
- TRIM45 (tripartite motif containing 45)
- CCN3 (cellular communication network factor 3)
- PTGIS (prostaglandin I2 synthase)
- AHR (aryl hydrocarbon receptor)
- NLRP12 (NLR family pyrin domain containing 12)
- TNFRSF1A (TNF receptor superfamily member 1A)
- PPP1R13L (protein phosphatase 1 regulatory subunit 13 like)

Genes annotated directly: involved in, IBA; IEA (12):
CD69 NR1H4 NLRC3 TNFAIP3 IL10 PTGER4 IL4 FNDC4 OTULIN TNFAIP6 FEM1A C15orf39

Genes annotated directly: involved in, IBA (10):
NECAP1, GPR31, MATCAP2, IL22, CD200R1L, LOC110260995, TIPE2, ACOD1, LOC100737180, NR1H2

Further genes annotated to more specific terms (14):
CD24, CST7, EXTL3, IL33, INS, LOC100517427, MDK, NLRP6, PSMA1, PSMB4, SELENOS, TAFA3, TNFRSF1B, TREM2

Identifier: GO:0050728
Synonyms: anti-inflammatory response; down regulation of inflammatory response; down-regulation of inflammatory response; downregulation of inflammatory response
Parent terms: is a negative regulation of defense response; is a negative regulation of response to external stimulus; is a regulation of inflammatory response
Regulates: negatively regulates inflammatory response
Child terms with annotated genes: negative regulation of acute inflammatory response (2); negative regulation of chronic inflammatory response (1); negative regulation of inflammatory response to antigenic stimulus (5); negative regulation of respiratory burst involved in inflammatory response (1); negative regulation of inflammatory response to wounding (5); negative regulation of neuroinflammatory response (6)
